Organism: Schizosaccharomyces pombe
Source: Gene Ontology annotations
Aspect: biological process
Evidence codes: IBA biological aspect of ancestor; IDA direct assay

Genes annotated directly (1):
- din1: involved in, IDA PMID:29601584; IBA

GO term: NAD-cap decapping
Cleavage of the 5'-NAD-cap of an RNA. The NAD-cap is present at the 5'-end of some RNAs in both bacetria and eukaryotes. While it promotes RNA stability in bacteria, it promotes RNA decay in eukaryotes.
Identifier: GO:0110155
Parent terms: is a RNA decapping
